Gene set: TG(20:1(11Z)/20:3(5Z,8Z,11Z)/22:5(7Z,10Z,13Z,16Z,19Z))
Species: Homo sapiens
Database: Harmonizome dataset HMDB Metabolites of Enzymes
Link: http://www.hmdb.ca/metabolites/HMDB50544
Set type: metabolite
Association: protein-metabolite associations by manual literature curation
Measurement: association by literature curation

Genes (34):
LIPG, CD36, APOB, MOGAT1, LIPC, PNPLA4, LIPA, DGAT2, PNLIPRP1, MOGAT3, APOA5, LPL, APOE, CEL, DGAT1, CES1, MGLL, MOGAT2, SLC27A1, APOC3, APOA4, PLB1, P4HB, PNLIP, LIPE,
MTTP, CPT2, CETP, CPT1A, PNPLA3, CPT1B, LIPF, APOA1, PNLIPRP2
